Organism: Xenopus tropicalis
Source: Gene Ontology annotations
Aspect: molecular function
Evidence codes: IBA biological aspect of ancestor; IEA electronic annotation

Genes annotated directly (1):
- nat9 (N-acetyltransferase 9): enables, IEA; IBA

GO term: tubulin N-terminal-methionine acetyltransferase activity
Catalysis of the reaction: acetyl-CoA + N-terminal L-methionyl-[tubulin] = CoA + H+ + N-terminal N(alpha)-acetyl-L-methionyl-[tubulin]. The N-terminus of both alpha- and beta-tubulin are acetylated.
Identifier: GO:0120519
Synonyms: tubulin N-terminal N-acetyltransferase activity
Parent terms: is a protein-N-terminal amino-acid acetyltransferase activity
